Phenotype: Scoliosis
Organism: Homo sapiens
Source: Human Phenotype Ontology gene annotations (part 4 of 4)
The presence of an abnormal lateral curvature of the spine.
Identifier: HP:0002650
Parent terms: is a Abnormal curvature of the vertebral column
Child terms with annotated genes: Kyphoscoliosis (201); Thoracic scoliosis (55); Thoracolumbar scoliosis (48); Progressive congenital scoliosis (2)

Genes with this phenotype in their diseases, continued:
- SLC12A5: Epilepsy of infancy with migrating focal seizures (ORPHA:293181, occasional)
- SLC12A6 (solute carrier family 12 member 6): Charcot-Marie-Tooth disease, axonal, IIa 2II (OMIM:620068, 1/3); agenesis of the corpus callosum with peripheral neuropathy (OMIM:218000)
- SLC13A1: hyposulfatemia with skeletal dysplasia (OMIM:621654, 2/2)
- SLC16A2: Allan-Herndon-Dudley syndrome (OMIM:300523)
- SLC18A3: Fetal akinesia deformation sequence (ORPHA:994, frequent)
- SLC25A21: mitochondrial DNA depletion syndrome 18 (OMIM:618811, 1/1)
- SLC25A22: Epilepsy of infancy with migrating focal seizures (ORPHA:293181, occasional)
- SLC25A24: Fontaine progeroid syndrome (OMIM:612289)
- SLC25A42: metabolic crises, recurrent, with variable encephalomyopathic features and neurologic regression (OMIM:618416, 1/1)
- SLC25A46: neuropathy, hereditary motor and sensory, type 6B (OMIM:616505)
- SLC26A2: atelosteogenesis type II (OMIM:256050); diastrophic dysplasia (OMIM:222600, 3/12); Diastrophic dysplasia (ORPHA:628, very frequent); 2 more
- SLC2A10: Arterial tortuosity syndrome (ORPHA:3342, occasional); arterial tortuosity syndrome (OMIM:208050, 3/15)
- SLC35A2: SLC35A2-CDG (ORPHA:356961, frequent)
- SLC35A3 (solute carrier family 35 member A3): Autism spectrum disorder-epilepsy-arthrogryposis syndrome (ORPHA:370943, occasional); autism spectrum disorder - epilepsy - arthrogryposis syndrome (OMIM:615553, 1/8)
- SLC35B2: leukodystrophy, hypomyelinating, 26, with chondrodysplasia (OMIM:620269, 2/2)
- SLC37A4: congenital disorder of glycosylation, type IIw (OMIM:619525, 4/8)
- SLC39A14 (solute carrier family 39 member 14): hypermanganesemia with dystonia 2 (OMIM:617013, 3/9); Dystonia-parkinsonism-hypermanganesemia syndrome (ORPHA:521406, frequent)
- SLC52A2: Brown-Vialetto-van Laere syndrome 2 (OMIM:614707, occasional)
- SLC52A3: Brown-Vialetto-van Laere syndrome 1 (OMIM:211530)
- SLC5A7: congenital myasthenic syndrome 20 (OMIM:617143, 1/5)
- SLC6A1: Proximal 3p25.3 microdeletion syndrome (ORPHA:435638, occasional); epilepsy with myoclonic atonic seizures (OMIM:616421, 1/10)
- SLC6A11 (solute carrier family 6 member 11): Proximal 3p25.3 microdeletion syndrome (ORPHA:435638, occasional)
- SLC6A9: idiopathic scoliosis (OMIM:621428)
- SLC9A6: Christianson syndrome (ORPHA:85278, occasional)
- SLCO2A1: Pachydermoperiostosis (ORPHA:2796, occasional)
- SLX4: Fanconi anemia (ORPHA:84, frequent)
- SMAD2: Loeys-Dietz syndrome 6 (OMIM:619656, 5/12); Loeys-Dietz syndrome (ORPHA:60030, frequent); Familial thoracic aortic aneurysm and aortic dissection (ORPHA:91387, occasional)
- SMAD3: Aneurysm-osteoarthritis syndrome (ORPHA:284984, frequent); aneurysm-osteoarthritis syndrome (OMIM:613795, 103/199); Loeys-Dietz syndrome (ORPHA:60030, frequent); 1 more
- SMAD4: Familial thoracic aortic aneurysm and aortic dissection (ORPHA:91387, occasional)
- SMARCA2: intellectual disability-sparse hair-brachydactyly syndrome (OMIM:601358); Nicolaides-Baraitser syndrome (ORPHA:3051, frequent); blepharophimosis-impaired intellectual development syndrome (OMIM:619293, 3/12)
- SMARCA4: Coffin-Siris syndrome (ORPHA:1465, frequent); intellectual disability, autosomal dominant 16 (OMIM:614609, 5/10)
- SMARCB1: Full schwannomatosis (ORPHA:93921, occasional); Coffin-Siris syndrome (ORPHA:1465, frequent); intellectual disability, autosomal dominant 15 (OMIM:614608, 3/4)
- SMARCC2 (SWI/SNF related BAF chromatin remodeling complex subunit C2): Coffin-Siris syndrome 8 (OMIM:618362, 5/15); Coffin-Siris syndrome (ORPHA:1465, frequent)
- SMARCD1: Coffin-Siris syndrome (ORPHA:1465, frequent)
- SMARCE1: Coffin-Siris syndrome (ORPHA:1465, frequent)
- SMC1A: developmental and epileptic encephalopathy, 85, with or without midline brain defects (OMIM:301044, 1/1); Semilobar holoprosencephaly (ORPHA:220386, occasional); Atypical Rett syndrome (ORPHA:3095, occasional)
- SMCHD1: Facioscapulohumeral dystrophy (ORPHA:269, frequent)
- SMG9: NEURODEVELOPMENTAL DISORDER WITH INTENTION TREMOR, PYRAMIDAL SIGNS, DYSPRAXIA, AND OCULAR ANOMALIES (OMIM:619995, 1/5)
- SMS: intellectual developmental disorder, X-linked, syndromic, Snyder-Robinson type (OMIM:309583, 2/2)
- SNHG14: Prader-Willi syndrome (OMIM:176270, 150/180)
- SNORD115-1: Prader-Willi syndrome (OMIM:176270, 150/180)
- SNORD116-1: Prader-Willi syndrome (OMIM:176270, 150/180)
- SNRPB: cerebrocostomandibular syndrome (OMIM:117650, 5/15)
- SNRPN: Prader-Willi syndrome due to maternal uniparental disomy of chromosome 15 (ORPHA:98754, frequent); Prader-Willi syndrome due to paternal deletion of 15q11q13 type 2 (ORPHA:177904, frequent); Prader-Willi syndrome due to paternal deletion of 15q11q13 type 1 (ORPHA:177901, frequent); 1 more
- SNUPN: muscular dystrophy, limb-girdle, autosomal recessive 29 (OMIM:620793, 11/16)
- SNX14: autosomal recessive spinocerebellar ataxia 20 (OMIM:616354, 2/7)
- SON: ZTTK syndrome (OMIM:617140, 1/7)
- SORD: neuronopathy, distal hereditary motor, autosomal recessive 8 (OMIM:618912); Juvenile amyotrophic lateral sclerosis (ORPHA:300605, occasional)
- SOS1: Noonan syndrome 4 (OMIM:610733, 1/1); Noonan syndrome (ORPHA:648, frequent)
- SOS2: Noonan syndrome (ORPHA:648, frequent)
- SOX11: Coffin-Siris syndrome (ORPHA:1465, frequent)
- SOX4: Coffin-Siris syndrome (ORPHA:1465, frequent)
- SOX5: Developmental and speech delay due to SOX5 deficiency (ORPHA:313892, occasional); Lamb-Shaffer syndrome (OMIM:616803)
- SOX9: Campomelic dysplasia (ORPHA:140, very frequent); campomelic dysplasia (OMIM:114290, 3/5)
- SP7: osteogenesis imperfecta type 12 (OMIM:613849, 1/1)
- SPEN: 1p36 deletion syndrome (ORPHA:1606, occasional); Radio-Tartaglia syndrome (OMIM:619312, 2/32)
- SPG11: Autosomal recessive spastic paraplegia type 11 (ORPHA:2822, occasional); Juvenile amyotrophic lateral sclerosis (ORPHA:300605, occasional)
- SPG7 (SPG7 matrix AAA peptidase subunit, paraplegin): Spastic paraplegia type 7 (ORPHA:99013, occasional); hereditary spastic paraplegia 7 (OMIM:607259)
- SPOUT1: neurodevelopmental disorder with poor growth, seizures, and brain abnormalities (OMIM:621154, 1/1)
- SPRED1 (sprouty related EVH1 domain containing 1): Legius syndrome (ORPHA:137605, very rare)
- SPRED2: Noonan syndrome (ORPHA:648, frequent)
- SPTAN1: spastic paraplegia 91, autosomal dominant, with or without cerebellar ataxia (OMIM:620538, 1/1)
- SPTBN1: developmental delay, impaired speech, and behavioral abnormalities (OMIM:619475, 2/29)
- SPTBN4 (spectrin beta, non-erythrocytic 4): neurodevelopmental disorder with hypotonia, neuropathy, and deafness (OMIM:617519, 3/6)
- SPTLC1: amyotrophic lateral sclerosis 27, juvenile (OMIM:620285, 1/3); Juvenile amyotrophic lateral sclerosis (ORPHA:300605, occasional)
- SPTLC2: Juvenile amyotrophic lateral sclerosis (ORPHA:300605, occasional)
- SPTSSA: spastic paraplegia 90A, autosomal dominant (OMIM:620416, 1/1)
- SRSF1: neurodevelopmental disorder with dysmorphic facies and behavioral abnormalities (OMIM:620489, 5/17)
- SRY: 45,X/46,XY mixed gonadal dysgenesis (ORPHA:1772, occasional)
- SSR4: SSR4-CDG (ORPHA:370927, occasional); SSR4-congenital disorder of glycosylation (OMIM:300934)
- STAC3: Bailey-Bloch congenital myopathy (OMIM:255995, 2/2)
- STAG1 (STAG1 cohesin complex component): intellectual developmental disorder, autosomal dominant 47 (OMIM:617635, 2/17); STAG1-related intellectual disability-facial dysmorphism-gastroesophageal reflux syndrome (ORPHA:502434, occasional)
- STAG2 (STAG2 cohesin complex component): Alobar holoprosencephaly (ORPHA:93925, occasional); Mullegama-Klein-Martinez syndrome (OMIM:301022, 1/1); Semilobar holoprosencephaly (ORPHA:220386, occasional)
- STAT3: Autosomal dominant hyper-IgE syndrome due to STAT3 deficiency (ORPHA:2314, frequent); hyper-IgE recurrent infection syndrome 1, autosomal dominant (OMIM:147060, 17/85)
- STIL: Midline interhemispheric variant of holoprosencephaly (ORPHA:93926, occasional); Lobar holoprosencephaly (ORPHA:93924, occasional); Alobar holoprosencephaly (ORPHA:93925, occasional); 1 more
- STX1A: Williams syndrome (ORPHA:904, occasional)
- SUFU: Gorlin syndrome (ORPHA:377, frequent); Microform holoprosencephaly (ORPHA:280200, occasional); Isolated Joubert syndrome (ORPHA:475, occasional)
- SUPT16H: neurodevelopmental disorder with dysmorphic facies and thin corpus callosum (OMIM:619480, 1/5)
- SUZ12: Weaver syndrome (ORPHA:3447, occasional)
- SYNE1: Autosomal recessive myogenic arthrogryposis multiplex congenita (ORPHA:319332, frequent); Autosomal recessive ataxia, Beauce type (ORPHA:88644, occasional); autosomal recessive ataxia, Beauce type (OMIM:610743); 3 more
- SYNE2: Autosomal dominant Emery-Dreifuss muscular dystrophy (ORPHA:98853, occasional)
- SYNJ1: Atypical juvenile parkinsonism (ORPHA:391411, frequent)
- SYT1: infantile hypotonia-oculomotor anomalies-hyperkinetic movements-developmental delay syndrome (OMIM:618218); Infantile hypotonia-oculomotor anomalies-hyperkinetic movements-developmental delay syndrome (ORPHA:522077, occasional)
- SYT2: myasthenic syndrome, congenital, 7B, presynaptic, autosomal recessive (OMIM:619461, 3/7)
- TAF1: intellectual developmental disorder, X-linked, syndromic 33 (OMIM:300966, 4/10)
- TAF4: intellectual developmental disorder, autosomal dominant 73 (OMIM:620450, 1/1)
- TAFAZZIN: Barth syndrome (ORPHA:111, occasional)
- TANC2: intellectual developmental disorder with autistic features and language delay, with or without seizures (OMIM:618906)
- TARDBP: Juvenile amyotrophic lateral sclerosis (ORPHA:300605, occasional)
- TBC1D20: Micro syndrome (ORPHA:2510, frequent)
- TBC1D24: Epilepsy of infancy with migrating focal seizures (ORPHA:293181, occasional)
- TBCD: Early-onset progressive diffuse brain atrophy-microcephaly-muscle weakness-optic atrophy syndrome (ORPHA:496641, occasional); early-onset progressive diffuse brain atrophy-microcephaly-muscle weakness-optic atrophy syndrome (OMIM:617193, 6/7)
- TBCE: encephalopathy, progressive, with amyotrophy and optic atrophy (OMIM:617207, 3/6); Early-onset progressive encephalopathy-spastic ataxia-distal spinal muscular atrophy syndrome (ORPHA:496756, occasional)
- TBCK: hypotonia, infantile, with psychomotor retardation and characteristic facies 3 (OMIM:616900, 4/17); TBCK-related encephalopathy-severe hypotonia-craniofacial dysmorphism syndrome (ORPHA:488632, occasional)
- TBL1XR1: Pierpont syndrome (OMIM:602342, 5/6); Pierpont syndrome (ORPHA:487825, frequent)
- TBL2: Williams syndrome (ORPHA:904, occasional)
- TBX1: 22q11.2 deletion syndrome (ORPHA:567, frequent); 22q11.2 duplication syndrome (ORPHA:1727, occasional); DiGeorge syndrome (OMIM:188400, 37/78)
- TBX2: vertebral anomalies and variable endocrine and T-cell dysfunction (OMIM:618223, 2/4)
- TBX4 (T-box transcription factor 4): 17q23.1q23.2 microdeletion syndrome (ORPHA:261279, occasional)
- TBX5: Holt-Oram syndrome (ORPHA:392, frequent)
- TBX6: Autosomal recessive spondylocostal dysostosis (ORPHA:2311, very frequent); spondylocostal dysostosis 5 (OMIM:122600, 23/23); Autosomal dominant spondylocostal dysostosis (ORPHA:1797, very frequent)
- TCF12: hypogonadotropic hypogonadism 26 with or without anosmia (OMIM:619718, 1/13)
- TCF20: developmental delay with variable intellectual impairment and behavioral abnormalities (OMIM:618430, 1/2)
- TCF4: Pitt-Hopkins syndrome (OMIM:610954, 3/10); Pitt-Hopkins syndrome (ORPHA:2896, occasional)
- TCTN1: Isolated Joubert syndrome (ORPHA:475, occasional)
- TCTN2: Isolated Joubert syndrome (ORPHA:475, occasional)
- TCTN3: Isolated Joubert syndrome (ORPHA:475, occasional)
- TERC: Dyskeratosis congenita (ORPHA:1775, occasional)
- TERT: Dyskeratosis congenita (ORPHA:1775, occasional)
- TGDS: Catel-Manzke syndrome (OMIM:616145, 1/5); Pierre-Robin sequence-Manzke dysostosis-clinodactyly of the index finger syndrome (ORPHA:1388, frequent)
- TGFB1: Camurati-Engelmann disease (OMIM:131300, 12/14); Camurati-Engelmann disease (ORPHA:1328, occasional)
- TGFB2: Loeys-Dietz syndrome 4 (OMIM:614816, 25/74); Loeys-Dietz syndrome (ORPHA:60030, frequent); Familial thoracic aortic aneurysm and aortic dissection (ORPHA:91387, occasional)
- TGFB3: Loeys-Dietz syndrome (ORPHA:60030, frequent); Familial thoracic aortic aneurysm and aortic dissection (ORPHA:91387, occasional)
- TGFBR1: Loeys-Dietz syndrome 1 (OMIM:609192, 21/38); Loeys-Dietz syndrome (ORPHA:60030, frequent); Familial thoracic aortic aneurysm and aortic dissection (ORPHA:91387, occasional)
- TGFBR2: Loeys-Dietz syndrome 2 (OMIM:610168, 11/16); Loeys-Dietz syndrome (ORPHA:60030, frequent); Familial thoracic aortic aneurysm and aortic dissection (ORPHA:91387, occasional)
- TGIF1: Midline interhemispheric variant of holoprosencephaly (ORPHA:93926, occasional); Lobar holoprosencephaly (ORPHA:93924, occasional); Alobar holoprosencephaly (ORPHA:93925, occasional); 2 more
- THSD4: aortic aneurysm, familial thoracic 12 (OMIM:619825, 1/8); Familial thoracic aortic aneurysm and aortic dissection (ORPHA:91387, occasional)
- TINF2: Dyskeratosis congenita (ORPHA:1775, occasional)
- TLK2: intellectual developmental disorder, autosomal dominant 57 (OMIM:618050, 1/2)
- TM2D3: neurocardiorenal malformation syndrome (OMIM:621379, 1/1)
- TMCO1: craniofacial dysmorphism, skeletal anomalies, and impaired intellectual development 1 (OMIM:213980, 7/11); Cerebrofaciothoracic dysplasia (ORPHA:1394, frequent)
- TMEM138: Joubert syndrome with oculorenal defect (ORPHA:2318, occasional)
- TMEM216: Joubert syndrome with oculorenal defect (ORPHA:2318, occasional)
- TMEM218 (transmembrane protein 218): Isolated Joubert syndrome (ORPHA:475, occasional)
- TMEM231: Joubert syndrome with oculorenal defect (ORPHA:2318, occasional)
- TMEM237: Joubert syndrome with renal defect (ORPHA:220497, occasional); Joubert syndrome with oculorenal defect (ORPHA:2318, occasional); Isolated Joubert syndrome (ORPHA:475, occasional)
- TMEM270: Williams syndrome (ORPHA:904, occasional)
- TMEM38B: osteogenesis imperfecta type 14 (OMIM:615066, 3/11)
- TMEM43: Autosomal dominant Emery-Dreifuss muscular dystrophy (ORPHA:98853, occasional)
- TMEM67: Joubert syndrome with hepatic defect (ORPHA:1454, occasional); Isolated Joubert syndrome (ORPHA:475, occasional)
- TMEM94: intellectual developmental disorder with cardiac defects and dysmorphic facies (OMIM:618316, 3/10)
- TMTC3: Periventricular nodular heterotopia (ORPHA:98892, very frequent)
- TNNI2: distal arthrogryposis type 2B1 (OMIM:601680); Sheldon-Hall syndrome (ORPHA:1147, very frequent)
- TNNT1: nemaline myopathy 5C, autosomal dominant (OMIM:620389, 4/11); nemaline myopathy 5B, autosomal recessive, childhood-onset (OMIM:620386, 1/4)
- TNNT3: Sheldon-Hall syndrome (ORPHA:1147, very frequent)
- TOGARAM1: Isolated Joubert syndrome (ORPHA:475, occasional)
- TONSL: SPONASTRIME dysplasia (ORPHA:93357, occasional)
- TOR1A: arthrogryposis multiplex congenita 5 (OMIM:618947, 1/1); early-onset generalized limb-onset dystonia (OMIM:128100)
- TPM2 (tropomyosin 2): arthrogryposis, distal, type 1A (OMIM:108120); congenital myopathy 23 (OMIM:609285, 2/8); Typical nemaline myopathy (ORPHA:171436, occasional); 3 more
- TPM3: congenital myopathy 4A, autosomal dominant (OMIM:255310); congenital myopathy 4B, autosomal recessive (OMIM:609284); Congenital fiber-type disproportion myopathy (ORPHA:2020, occasional); 1 more
- TRA2B: Ramond-Elliott neurodevelopmental syndrome (OMIM:621421, 2/2)
- TRAF7: cardiac, facial, and digital anomalies with developmental delay (OMIM:618164, 7/42)
- TRAIP: Seckel syndrome (ORPHA:808, occasional)
- TRAPPC11: autosomal recessive limb-girdle muscular dystrophy type R18 (OMIM:615356, 3/8); Intellectual disability-hyperkinetic movement-truncal ataxia syndrome (ORPHA:369847, frequent)
- TRAPPC12: early-onset progressive encephalopathy-hearing loss-pons hypoplasia-brain atrophy syndrome (OMIM:617669, 3/3); Early-onset progressive encephalopathy-hearing loss-pons hypoplasia-brain atrophy syndrome (ORPHA:500144, frequent)
- TRAPPC2: Spondyloepiphyseal dysplasia tarda (ORPHA:93284, occasional); spondyloepiphyseal dysplasia tarda, X-linked (OMIM:313400)
- TRAPPC4: neurodevelopmental disorder with epilepsy, spasticity, and brain atrophy (OMIM:618741)
- TREX1: Aicardi-Goutières syndrome (ORPHA:51, occasional)
- TRIO: intellectual developmental disorder, autosomal dominant 44, with microcephaly (OMIM:617061, 4/15); intellectual developmental disorder, autosomal dominant 63, with macrocephaly (OMIM:618825, 4/8); Micrognathia-recurrent infections-behavioral abnormalities-mild intellectual disability syndrome (ORPHA:476126, frequent)
- TRIP11: Odontochondrodysplasia (ORPHA:166272, frequent); Odontochondrodysplasia 1 (OMIM:184260, 5/10)
- TRIP4: congenital muscular dystrophy-respiratory failure-skin abnormalities-joint hyperlaxity syndrome (OMIM:617066, 3/4); Congenital muscular dystrophy-respiratory failure-skin abnormalities-joint hyperlaxity syndrome (ORPHA:486815, frequent)
- TRMT10A: Primary microcephaly-mild intellectual disability-young-onset diabetes syndrome (ORPHA:391408, occasional); microcephaly, short stature, and impaired glucose metabolism 1 (OMIM:616033, 1/3)
- TRMT2B: Juvenile amyotrophic lateral sclerosis (ORPHA:300605, occasional)
- TRPM3 (transient receptor potential cation channel subfamily M member 3): neurodevelopmental disorder with hypotonia, dysmorphic facies, and skeletal anomalies, with or without seizures (OMIM:620224, 3/8)
- TRPS1: trichorhinophalangeal syndrome type I (OMIM:190350); trichorhinophalangeal syndrome, type III (OMIM:190351); Trichorhinophalangeal syndrome type 1 (ORPHA:77258, frequent)
- TRPV4: autosomal dominant brachyolmia (OMIM:113500); autosomal dominant distal hereditary motor neuronopathy 8 (OMIM:600175, 12/20); scapuloperoneal spinal muscular atrophy, autosomal dominant (OMIM:181405); 6 more
- TRRAP: developmental delay with or without dysmorphic facies and autism (OMIM:618454, 3/24)
- TTC19: mitochondrial complex III deficiency nuclear type 2 (OMIM:615157, 1/4)
- TTC21B: asphyxiating thoracic dystrophy 4 (OMIM:613819, 1/2)
- TTI1: neurodevelopmental disorder with microcephaly and movement abnormalities (OMIM:620445, 5/10)
- TTI2: Severe intellectual disability-short stature-behavioral abnormalities-facial dysmorphism syndrome (ORPHA:391307, frequent)
- TTN: early-onset myopathy with fatal cardiomyopathy (OMIM:611705, 1/5); Classic multiminicore myopathy (ORPHA:324604, frequent)
- TTPA: Ataxia with vitamin E deficiency (ORPHA:96, frequent)
- TUBA1A: Fetal akinesia deformation sequence (ORPHA:994, frequent)
- TUBA4A: spastic ataxia 11, autosomal dominant (OMIM:621226, 1/12)
- TUBGCP4: Autosomal recessive chorioretinopathy-microcephaly syndrome (ORPHA:2518, frequent)
- TUBGCP6: Autosomal recessive chorioretinopathy-microcephaly syndrome (ORPHA:2518, frequent)
- TWIST1: Saethre-Chotzen syndrome (ORPHA:794, occasional)
- TYMS: Dyskeratosis congenita (ORPHA:1775, occasional)
- UBA1: infantile-onset X-linked spinal muscular atrophy (OMIM:301830)
- UBE2T: Fanconi anemia (ORPHA:84, frequent)
- UBE3A: Angelman syndrome due to maternal 15q11q13 deletion (ORPHA:98794, frequent); Angelman syndrome (OMIM:105830)
- UBE4B: 1p36 deletion syndrome (ORPHA:1606, occasional)
- UBQLN2 (ubiquilin 2): Juvenile amyotrophic lateral sclerosis (ORPHA:300605, occasional)
- UFC1: neurodevelopmental disorder with spasticity and poor growth (OMIM:618076, 1/8)
- UFD1: 22q11.2 deletion syndrome (ORPHA:567, frequent)
- UFSP2: Hip dysplasia, Beukes type (ORPHA:2114, occasional)
- UGGT1: Congenital disorder of glycosylation, type IICC (OMIM:621381, 1/11)
- UNC13A (unc-13 homolog A): neurodevelopmental disorder with speech delay, movement abnormalities, and seizures (OMIM:621456, 1/1); neurodevelopmental disorder with hypotonia, epilepsy, and absent speech (OMIM:621455, 3/3)
- UNC80: hypotonia, infantile, with psychomotor retardation and characteristic facies 2 (OMIM:616801, occasional)
- UPB1: beta-ureidopropionase deficiency (OMIM:613161, 1/4)
- UPF3B: Lujan-Fryns syndrome (ORPHA:776, very frequent); intellectual developmental disorder, X-linked, syndromic 14 (OMIM:300676, 3/11)
- USB1: Dyskeratosis congenita (ORPHA:1775, occasional)
- USP7 (ubiquitin specific peptidase 7): Hao-Fountain syndrome due to 16p13.2 microdeletion (ORPHA:500055, occasional)
- USP9X: intellectual developmental disorder, X-linked 99, syndromic, female-restricted (OMIM:300968, 11/17); X-linked female restricted facial dysmorphism-short stature-choanal atresia-intellectual disability (ORPHA:480880, occasional)
- VAMP1: myasthenic syndrome, congenital, 25, presynaptic (OMIM:618323, 1/1)
- VANGL1: Caudal regression syndrome (ORPHA:3027, frequent)
- VDR: Hypocalcemic vitamin D-resistant rickets (ORPHA:93160, occasional)
- VMA21: X-linked myopathy with excessive autophagy (OMIM:310440, occasional)
- VPS13B: Cohen syndrome (ORPHA:193, occasional)
- VPS35L: 3C syndrome (ORPHA:7, frequent)
- VPS37D: Williams syndrome (ORPHA:904, occasional)
- VPS53: pontocerebellar hypoplasia type 2E (OMIM:615851)
- VRK1: neuronopathy, distal hereditary motor, autosomal recessive 10 (OMIM:620542, 2/8)
- WASHC5: 3C syndrome (ORPHA:7, frequent)
- WHCR: Wolf-Hirschhorn syndrome (OMIM:194190, frequent)
- WLS: Zaki syndrome (OMIM:619648, 2/9)
- WNT1: osteogenesis imperfecta type 15 (OMIM:615220)
- WNT5A: Autosomal dominant Robinow syndrome (ORPHA:3107, occasional)
- WRAP53: Dyskeratosis congenita (ORPHA:1775, occasional)
- WT1: WAGR syndrome (ORPHA:893, occasional)
- XPO1: 2p15p16.1 microdeletion syndrome (ORPHA:261349, occasional)
- XRCC2: Fanconi anemia (ORPHA:84, frequent)
- XYLT1: Desbuquois syndrome (ORPHA:1425, frequent)
- YARS2: Mitochondrial myopathy and sideroblastic anemia (ORPHA:2598, frequent)
- YIF1B: Kaya-Barakat-Masson syndrome (OMIM:619125, 2/6)
- YWHAG: developmental and epileptic encephalopathy, 56 (OMIM:617665, 2/4)
- YWHAZ: Popov-Chang syndrome (OMIM:618428, 1/1)
- ZBTB20: Intellectual disability-cataracts-calcified pinnae-myopathy syndrome (ORPHA:3042, very frequent)
- ZC4H2: Wieacker-Wolff syndrome (ORPHA:3454, occasional); Wieacker-Wolff syndrome, female-restricted (OMIM:301041); Wieacker-Wolff syndrome (OMIM:314580)
- ZDHHC9: Lujan-Fryns syndrome (ORPHA:776, very frequent)
- ZEB2: Mowat-Wilson syndrome due to a ZEB2 point mutation (ORPHA:261552, occasional); Mowat-Wilson syndrome due to monosomy 2q22 (ORPHA:261537, occasional)
- ZFPM2: diaphragmatic hernia 3 (OMIM:610187, 1/1)
- ZFX: intellectual developmental disorder, X-linked, syndromic 37 (OMIM:301118, 4/4)
- ZIC1: structural brain anomalies with impaired intellectual development and craniosynostosis (OMIM:618736, 2/9); craniosynostosis 6 (OMIM:616602, 2/9)
- ZIC2: Midline interhemispheric variant of holoprosencephaly (ORPHA:93926, occasional); Lobar holoprosencephaly (ORPHA:93924, occasional); Alobar holoprosencephaly (ORPHA:93925, occasional); 2 more
- ZMIZ1: neurodevelopmental disorder with dysmorphic facies and distal skeletal anomalies (OMIM:618659)
- ZMYM2: neurodevelopmental-craniofacial syndrome with variable renal and cardiac abnormalities (OMIM:619522, 1/19)
- ZMYM3: intellectual developmental disorder, X-linked 112 (OMIM:301111, 2/2)
- ZNF423 (zinc finger protein 423): Joubert syndrome with oculorenal defect (ORPHA:2318, occasional)
- ZNF469: brittle cornea syndrome 1 (OMIM:229200); Brittle cornea syndrome (ORPHA:90354, occasional)

Genes in whose patients this phenotype was looked for and not seen (15):
- ACTA1 : Scapulohumeroperoneal Myopathy (OMIM:616852, 0/5)
- ARID2 : Coffin-Siris syndrome 6 (OMIM:617808, 0/2)
- BAG3 : Charcot-Marie-Tooth disease axonal type 2JJ (OMIM:621095, 0/1)
- COG8 (component of oligomeric golgi complex 8): COG8-congenital disorder of glycosylation (OMIM:611182, 0/1)
- COL12A1 : Bethlem myopathy 2 (OMIM:616471, 0/1)
- EHMT1 (euchromatic histone lysine methyltransferase 1): Kleefstra syndrome 1 (OMIM:610253, 0/84)
- EMILIN1 (elastin microfibril interfacer 1): arterial tortuosity-bone fragility syndrome (OMIM:620908, 0/6)
- EP300 : Rubinstein-Taybi syndrome due to EP300 haploinsufficiency (OMIM:613684, 0/9)
- ERI1 : Hoxha-Aliu syndrome (OMIM:620662, 0/2)
- GUK1 : mitochondrial DNA depletion syndrome-21 (OMIM:621071, 0/3)
- KLHL7 (kelch like family member 7): PERCHING syndrome (OMIM:617055, 0/4)
- LGI1 (leucine rich glioma inactivated 1): developmental and epileptic encephalopathy 121 (OMIM:621475, 0/3)
- PPFIA3 (PPFI scaffold protein A3): PPFIA3-related neurodevelopmental disorder (OMIM:621122, 0/4)
- RIGI (RNA sensor RIG-I): Singleton-Merten syndrome 2 (OMIM:616298, 0/11)
- ZNF407 (zinc finger protein 407): short stature, impaired intellectual development, microcephaly, hypotonia, and ocular anomalies (OMIM:619557, 0/2)

Further genes annotated to more specific terms (94):
- ADGRG6 (adhesion G protein-coupled receptor G6)
- AEBP1 (AE binding protein 1)
- AIMP1 (aminoacyl tRNA synthetase complex interacting multifunctional protein 1)
- AIMP2 (aminoacyl tRNA synthetase complex interacting multifunctional protein 2)
- ALPK3 (alpha kinase 3)
- AP1G1 (adaptor related protein complex 1 subunit gamma 1)
- ARSB (arylsulfatase B)
- ASH1L (ASH1 like histone lysine methyltransferase)
- ATAD1 (ATPase family AAA domain containing 1)
- ATG7 (autophagy related 7)
- ATP6V1B2 (ATPase H+ transporting V1 subunit B2)
- ATP6V1E1 (ATPase H+ transporting V1 subunit E1)
- CDH11 (cadherin 11)
- CLIC2 (CLIC family member 2)
- CLP1 (cleavage factor polyribonucleotide kinase subunit 1)
- COG1 (component of oligomeric golgi complex 1)
- CRELD1 (CRELD disulfide isomerase 1)
- CRPPA (CDP-L-ribitol pyrophosphorylase A)
- DES (desmin)
- DHRS3 (dehydrogenase/reductase 3)
- ERCC2 (ERCC excision repair 2, TFIIH core complex helicase subunit)
- EXTL3 (exostosin like glycosyltransferase 3)
- FARS2 (phenylalanyl-tRNA synthetase 2, mitochondrial)
- FGF4 (fibroblast growth factor 4)
- FKBP14 (FKBP prolyl isomerase 14)
- FUT8 (fucosyltransferase 8)
- GLIS3 (GLIS family zinc finger 3)
- GLS (glutaminase)
- GNB2 (G protein subunit beta 2)
- GNS (glucosamine (N-acetyl)-6-sulfatase)
- GUK1 (guanylate kinase 1)
- GZF1 (GDNF inducible zinc finger protein 1)
- H1-4 (H1.4 linker histone, cluster member)
- HGSNAT (heparan-alpha-glucosaminide N-acetyltransferase)
- HINT1 (histidine triad nucleotide binding protein 1)
- HMGB3 (high mobility group box 3)
- HTRA1 (HtrA serine peptidase 1)
- HYAL1 (hyaluronidase 1)
- IKBKG (inhibitor of nuclear factor kappa B kinase regulatory subunit gamma)
- ITCH (itchy E3 ubiquitin protein ligase)
- ITPR3 (inositol 1,4,5-trisphosphate receptor type 3)
- LBR (lamin B receptor)
- LHX3 (LIM homeobox 3)
- LRRC7 (leucine rich repeat containing 7)
- MAPT (microtubule associated protein tau)
- MARK2 (microtubule affinity regulating kinase 2)
- MEGF8 (multiple EGF like domains 8)
- MESD (mesoderm development LRP chaperone)
- MLXIPL (MLX interacting protein like)
- MMP2 (matrix metallopeptidase 2)
- MOGS (mannosyl-oligosaccharide glucosidase)
- MRPS34 (mitochondrial ribosomal protein S34)
- MTRFR (mitochondrial translation release factor in rescue)
- MTTP (microsomal triglyceride transfer protein)
- MVK (mevalonate kinase)
- MYO18B (myosin XVIIIB)
- NDRG1 (N-myc downstream regulated 1)
- NDUFS3 (NADH:ubiquinone oxidoreductase core subunit S3)
- NEMF (nuclear export mediator factor)
- NKX2-5 (NK2 homeobox 5)
- NUP107 (nucleoporin 107)
- PAPSS2 (3'-phosphoadenosine 5'-phosphosulfate synthase 2)
- PCGF2 (polycomb group ring finger 2)
- PEX5 (peroxisomal biogenesis factor 5)
- PEX7 (peroxisomal biogenesis factor 7)
- PIK3R2 (phosphoinositide-3-kinase regulatory subunit 2)
- PLOD1 (procollagen-lysine,2-oxoglutarate 5-dioxygenase 1)
- PMM2 (phosphomannomutase 2)
- PNKP (polynucleotide kinase 3'-phosphatase)
- POP1 (POP1 ribonuclease P/MRP subunit)
- PPP1R12A (protein phosphatase 1 regulatory subunit 12A)
- PRKG2 (protein kinase cGMP-dependent 2)
- PYCR2 (pyrroline-5-carboxylate reductase 2)
- RAB5IF (RAB5 interacting factor)
- RBM28 (RNA binding motif protein 28)
- RMP64 (ribonuclease MRP subunit p64)
- SLC1A2 (solute carrier family 1 member 2)
- SLC39A13 (solute carrier family 39 member 13)
- SLITRK2 (SLIT and NTRK like family member 2)
- SPARC (secreted protein acidic and cysteine rich)
- SPART (spartin)
- SPRTN (SprT-like N-terminal domain)
- SRCAP (Snf2 related CREBBP activator protein)
- SURF1 (SURF1 cytochrome c oxidase assembly factor)
- TELO2 (telomere maintenance 2)
- TMEM147 (transmembrane protein 147)
- TMEM165 (transmembrane protein 165)
- TUBB3 (tubulin beta 3 class III)
- TUBB4A (tubulin beta 4A class IVa)
- UBAP2L (ubiquitin associated protein 2 like)
- WDR11 (WD repeat domain 11)
- WDR45B (WD repeat domain 45B)
- WDR81 (WD repeat domain 81)
- ZMPSTE24 (zinc metallopeptidase STE24)
